# glycerophosphodiester transmembrane transport

Organism: Saccharomyces cerevisiae S288C
Source: Gene Ontology annotations
Aspect: biological process
Evidence codes: IBA biological aspect of ancestor; IDA direct assay; IMP mutant phenotype

The process in which a glycerophosphodiester is transported across a membrane. Glycerophosphodiesters are small molecules composed of glycerol-3-phosphate and an alcohol, for example, glycerophosphoinositol.

Genes annotated directly (1):
- GIT1 (Git1p): involved in, IDA PMID:16924500; IMP PMID:9691030; IBA

Identifier: GO:0001407
Parent terms: is a organophosphate ester transport; is a transmembrane transport
